# Ganglioside GT2 (d18:0/12:0)

Organism: Homo sapiens
Source: Harmonizome dataset HMDB Metabolites of Enzymes
Set type: metabolite
Association: protein-metabolite associations by manual literature curation
Measurement: association by literature curation

Genes (39):
CD1E, PIGA, PIGZ, PIGO, PIGS, PIGY, CD1B, PIGM, PLEKHA8P1, PIGV, GBA2, NPC2, PLEKHA8, PIGT, PIGX, PIGB, CD1D, PIGU, CD1A, PIGN, PIGQ, CD1C, GLTPD2, LBP, PIGG,
GLTP, GBGT1, CPTP, PIGL, PIGF, PIGC, PIGK, PIGP, B3GNT5, B3GALT5, GPAA1, GM2A, PIGW, PIGH

Link: http://www.hmdb.ca/metabolites/HMDB12022
